# ADAMTS4

Organism: Homo sapiens
Source: miEAA, miRTarBase mature

microRNAs (75):
- hsa-miR-4694-5p
- hsa-miR-6779-5p
- hsa-miR-4534
- hsa-miR-4775
- hsa-miR-3198
- hsa-miR-6788-5p
- hsa-miR-30c-2-3p
- hsa-miR-6513-5p
- hsa-miR-3149
- hsa-miR-4294
- hsa-miR-1272
- hsa-miR-128-3p
- hsa-miR-377-3p
- hsa-miR-3689b-3p
- hsa-miR-8085
- hsa-miR-6832-3p
- hsa-miR-3689a-3p
- hsa-miR-6088
- hsa-miR-155-5p
- hsa-miR-190a-3p
- hsa-miR-571
- hsa-miR-3646
- hsa-miR-3122
- hsa-miR-335-3p
- hsa-miR-875-5p
- hsa-miR-1252-3p
- hsa-miR-1179
- hsa-miR-1273h-5p
- hsa-miR-887-5p
- hsa-miR-8082
- hsa-miR-6794-3p
- hsa-miR-1289
- hsa-miR-4266
- hsa-miR-3689c
- hsa-miR-329-3p
- hsa-miR-6878-5p
- hsa-miR-605-3p
- hsa-miR-6888-5p
- hsa-miR-450a-1-3p
- hsa-miR-143-3p
- hsa-miR-3941
- hsa-miR-3144-3p
- hsa-miR-30b-3p
- hsa-miR-383-3p
- hsa-miR-4715-3p
- hsa-miR-30c-1-3p
- hsa-miR-7977
- hsa-miR-6731-5p
- hsa-miR-4639-3p
- hsa-miR-4735-5p
- hsa-miR-5689
- hsa-miR-3913-5p
- hsa-miR-129-5p
- hsa-miR-4309
- hsa-miR-6126
- hsa-miR-8055
- hsa-miR-1305
- hsa-miR-6514-5p
- hsa-miR-362-3p
- hsa-miR-1227-3p
- hsa-miR-1255b-2-3p
- hsa-miR-4708-5p
- hsa-miR-1250-3p
- hsa-miR-590-3p
- hsa-miR-219a-1-3p
- hsa-miR-8081
- hsa-miR-5011-5p
- hsa-miR-1277-5p
- hsa-miR-148b-3p
- hsa-miR-4770
- hsa-miR-8485
- hsa-miR-1304-3p
- hsa-miR-4493
- hsa-miR-6780a-5p
- hsa-miR-603
